# RP11-596D21.1

Organism: Homo sapiens
Source: miEAA, NPInter mature

microRNAs (3):
hsa-miR-342-3p hsa-miR-433-3p hsa-miR-487a-3p
